Gene set: IFT88
Species: Homo sapiens
Database: Harmonizome dataset Pathway Commons Protein-Protein Interactions
Description: intraflagellar transport 88. This gene encodes a member of the tetratrico peptide repeat (TPR) family. Mutations of a similar gene in mouse can cause polycystic kidney disease. Two transcript variants encoding distinct isoforms have been identified for this gene. [provided by RefSeq, Jul 2008] (NCBI Entrez Gene Database, 8100)
Link: http://www.ncbi.nlm.nih.gov/gene/8100
Set type: interacting protein
Association: protein-protein associations from low-throughput or high-throughput protein-protein interaction data
Measurement: association by data aggregation

Genes (12):
SUFU, IFT81, TBCCD1, GLI2, UBC, GLI3, HNF4A, PRRC2A, IFT46, SMNDC1, RPGR, GLI1
